Disease: autosomal recessive limb-girdle muscular dystrophy type 2X
Species: Drosophila melanogaster
Database: Alliance of Genome Resources disease annotations
Description: An autosomal recessive limb-girdle muscular dystrophy that has material basis in homozygous mutation in the BVES gene on chromosome 6q21.
Identifier: DOID:0110290
Synonyms: BVES-related condition; CARDIAC ARRHYTHMIA WITH INCREASED SERUM CREATINE KINASE; CARICK; LGMD2X; LGMDR25; limb-girdle muscular dystrophy, autosomal recessive 25
Parent terms: is a autosomal recessive limb-girdle muscular dystrophy; is a Cardiac Arrhythmias
Evidence codes: IEA electronic annotation

Associated genes (1):
- bves (bves): implicated via orthology, IEA based on POPDC1 (Hsa)
